membrane (part 1 of 2)
Canis lupus familiaris, Gene Ontology annotations

A lipid bilayer along with all the proteins and protein complexes embedded in it and attached to it.

Identifier: GO:0016020
Parent terms: is a cellular anatomical structure
Child terms with annotated genes: annulate lamellae (2); plasma membrane (4898); clathrin-coated pit (52); outer membrane (185); extrinsic component of membrane (129); organelle membrane (2786); phagophore assembly site membrane (17); nuclear outer membrane-endoplasmic reticulum membrane network (893); coated membrane (82); side of membrane (466); plasma membrane region (946); membrane protein complex (1186); membrane microdomain (183)
Aspect: cellular component
Further genes annotated only to more specific terms: 3217
Evidence codes: EXP inferred from experiment; IBA biological aspect of ancestor; IDA direct assay; IEA electronic annotation; ISA sequence alignment; ISS sequence or structural similarity; NAS non-traceable author statement

Genes annotated directly (21):
- A0A8I3MKX3: is active in, IEA | located in, IEA
- AP3S1 (adaptor related protein complex 3 subunit sigma 1): part of, IEA
- CDC42 (cell division cycle 42): located in, ISS
- CLNS1A (chloride nucleotide-sensitive channel 1A): located in, IDA PMID:15905169
- CLU (clusterin): colocalizes with, IEA
- GNAQ (G protein subunit alpha q): located in, ISS (part of retina; part of pineal body)
- GNAT1 (G protein subunit alpha transducin 1): located in, ISS (part of pinealocyte; part of pineal body); IEA
- JAG1 (jagged canonical Notch ligand 1): colocalizes with, IEA | located in, IEA
- KCNMA1 (potassium calcium-activated channel subfamily M alpha 1): located in, IEA; ISA PMID:8973172
- NUP153 (nucleoporin 153): part of, IEA
- PAF1 (PAF1 homolog, Paf1/RNA polymerase II complex component): part of, IEA
- PLEKHA8 (pleckstrin homology domain containing A8): is active in, IBA | located in, IEA; ISS
- PLN (phospholamban): is active in, IBA | located in, IEA; ISS
- PTGES (prostaglandin E synthase): is active in, IBA | located in, IEA; ISS
- RAB1A (RAB1A, member RAS oncogene family): located in, EXP PMID:1429835; IEA
- RAB5A (RAB5A, member RAS oncogene family): located in, EXP PMID:2115402; IEA
- RAC1 (Rac family small GTPase 1): located in, ISS
- RCC2 (regulator of chromosome condensation 2): colocalizes with, IEA | is active in, IBA | located in, IEA
- RPE65 (retinoid isomerohydrolase RPE65): located in, ISS
- SLC11A1 (solute carrier family 11 member 1): located in, NAS PMID:12010961; IEA
- WIPI2 (WD repeat domain, phosphoinositide interacting 2): colocalizes with, IEA

Genes annotated directly: located in, IEA (4259):
ABCC9 SYNDIG1 APLP1 PANX2 OR6C87 AGFG1 TNFRSF13B PPP1R3A VPS39 LOC119879316 SLC8B1 GRIK1 CAPN1 OR2B11 DENND5A A0A8I3P4U2 OR11J6 CYBB PLA2G4D EFNA5 MC5R OR8B100 SLC17A4 RAP2C GABRB1
A0A8I3S6W3 ABCG8 TSPAN7 CNIH1 OR10J5 SLC9A7 EPHX3 HID1 SLC38A3 SLC35E2 AADAC OR7G13 FRAS1 RALB GRK7 LOC611901 SLC6A16 KCNJ8 LOC476900 CD58 SMIM12 VANGL2 LOC100856702 PPP1R14C OR51G2
NSG2 A0A8I3PNF0 LOC119864931 SLITRK1 SLC44A4 KLRG1 IFNGR1 OR4G11 OR52AD1 PNPLA5 SLCO1C1 ADRA2B ADRB2 A0A8I3P6P0 OR5F1 CHRNA9 ALG11 GCNT3 SLC60A1 CHST4 HCN3 OR9S11 FXYD5 IL11RA LOC489315
LPAR1 A0A5F4BYG2 SLC36A1 EI24 RIPK4 PRKCE SVOP OR6C1 HS6ST2 OR4C136 TMEM200A LOC119869077 A0A8I3PVD6 TMEM229B LOC482175 MAP3K13 LOC102155374 COL6A2 CATSPER1 SLC9A3 NOTCH1 RPRM A0A8I3PJU2 NDFIP2 DDR1
OR51E2 OR5K1 RNF19B SYTL5 A0A8I3MA15 TMBIM4 TMEM205 ATP9B NPR2 PLCB3 OR4C5 SRPRB TSPAN13 MS4A13 TMPRSS11F ZMPSTE24 CD5L SLC35B2 A0A8I3S6P2 INPP5D DGKD ABHD3 CACNA1I A0A8I3PAJ1 KCNMB4
A0A8I3NAZ1 PRLR ADGRE1 A0A8I3PEZ9 OR9K2D SLC31A2 OR8S7 KCNMB3 A0A8I3NSU1 MPP3 LOC119867629 OR4P6 KCNJ16 GRIA1 PCDH7 CD63 A0A8I3PQG9 FGFR3 NEO1 ABCC11 OR6C69 A0A8I3PSX8 LOC119881676 LOC119868849 LOC119871146
TMED5 OR51F1 GXYLT1 GFAP A0A8I3P4N5 EPS15L1 OR5D3 SLC46A3 OR8J2C OR11H7 OR8B1M GRIN2B CYP19A1 ABCA1 OSBPL7 LOC119866415 IL13RA1 CLDN11 GRIK4 HACD2 ITGA11 A0A8I3N0G2 OR4X2 A0A8I3Q0E9 OTOA
A0A8I3S634 PRRT2 GPR27 CWH43 SLC4A4 SLC35D1 CNR2 PSEN2 CALHM4 A0A8I3S365 CLTB PLPPR5 FZD4 OR4Q3 SPHK1 A0A8I3Q4C9 A0A8I3RTA5 FAT2 OR52H2 MAN1A2 JAK2 SDHC NTRK1 CLDND2 DHRS3
PRRT3 OR5M3 KCNK5 OR4Q2 VEGFA KCNJ10 EFNB3 CACNA1C GLT6D3 ELFN1 ATP6V1H NCF1 SLC25A20 BEST4 A0A8I3MV34 ROR1 PKN2 SLC1A7 OR5P4 GALR2 MTNR1B FGFR4 DIRAS1 OPN3 TSPAN33
SLC12A6 SLC66A1 CLDN15 OR52P1 TTC9 ABCB1 TMED7 OR51K2 RPN1 SLC25A15 EXOC6B OR51V1B NCSTN SLC43A3 LOC102152274 LOC100683076 SLC25A53 MAST1 OR51R1 SYT6 OR52E8C OR4D6 A0A8I3P898 APH1B NRG1
ATP6V0E1 PTGER2 STK16 FXYD7 LOXL2 A0A8I3P8D5 SLC16A7 OR5B17 VAMP7 SLC37A1 OR2C1 NMT1 XPR1 SLC25A11 CELSR2 LOC119869267 IL3RA OR7A63 ASIC1 SELL COX7B2 SLC35F1 P2RX1 MEP1B OR8K5
SLC3A1 ABHD14A OR6C35 A0A8I3S0A6 MMP14 OR2C3 SLC1A1 MRPL17 ABCG2 OR9G3 TRAM1L1 OR7A53 FAM187A POFUT1 A0A8I3NBI1 VAMP1 CSMD2 CLCNK EBPL EXTL3 OR51AB4 GPR88 KCNK6 LRP5 A0A8I3PZP2
MCHR2 OR4C10F ZDHHC19 SLC12A1 TMEM120B B3GALT5 EPHA2 ST14 CD79B SIRPA SLC39A5 OCA2 JAML OCSTAMP CD3E ZDHHC20 RAB42 DLA-DQA1 TRPM2 POMT2 CACNG1 CNP LOC100685324 DYSF LDLRAD3
TMEM266 SLC25A44 TYK2 RAB11FIP3 FLOT1 OR7C1 A0A8I3MHY8 LYPD3 A0A8I3S1H3 OR2T26 A0A8I3Q448 LOC119866316 CACNA2D2 LOC102156642 MARCHF6 ABCB10 GYPC A0A8I3PYH6 IL12RB2 TMEM231 OR51M1 STK26 OR4A47 OR6T1 PHB2
ANO7 RHEB ABR FGFRL1 RAP1GAP GRPR OR6D5 COG2 FCAMR SHISAL1 BBS4 A0A8I3PCF0 TRIL PTPRD EPOR STEAP1 BZW1 LAMA1 A0A8I3PRD1 CERS4 YIPF2 ACSL4 OR8B1J CLSTN3 ATP1B2
LOC119868847 LOC119869210 PLXDC2 SNX8 CTNNB1 DGKG GLG1 OR9S25 FRS3 SLC26A10 MYO1F STRN CCR5 OR8C7 OSBPL8 A0A8I3QAX2 OR56A4 CMTM3 TMED6 EPCAM PAQR3 DGKZ LOC482230 OR6F1 PHLDA2
RNF130 MC4R GBGT1 A0A8I3S379 NFAM1 SLC13A5 SHISA6 PCSK5 SLC25A47 EMR4 KCNH6 DPY19L4 OR8D6 CLMP TMEM192 NPNT ADAM18 PLA2G4F CCR9 DSG2 SLC5A4 A0A8I3P5B9 OR4C10E CDC42EP4 A0A8I3PCY7
OR4N2B NCF2 ZDHHC21 NMBR GPR152 TMEM176A ASGR1 SLC9A9 TMCO5A GRM7 SNAP91 A0A8I3QNH4 MMP24 UBXN6 BACE1 B3GALNT1 INSRR PIK3CD ACKR5 MAPK8IP1 LOC119864882 SLC7A5 ICAM1 OR10G9C OR4C12C
AP2M1 PAQR4 SLC23A2 FNDC4 CEPT1 RNF217 OR52AC1 DLA-12 MS4A5 LOC119866674 PCDH19 DDR2 MTCH1 A0A8I3S2F7 LOC487174 RRH CCKBR CHST8 TMEM88 IL4R SPG7 OR52AB3 LOXL4 SLC39A1 ATP8B1
OR2T11 CD6 FZD10 OR4S2 SYNE1 VCL ADGRG6 FUT2 FLT3LG CNTFR OXTR TMEM145 CLDN1 BEGAIN UBL4A RIC8A SSR4 SMIM19 TM2D2 RIT2 SLC8A3 BNIP3L CDH13 OR52N2G CATSPER2
RIMS4 SLC22A23 LOC486036 OR8K1 KCNAB1 OR10AB3 SLC1A3 GOSR2 P2RX4 SLC34A2 KCNC2 KCNT1 GOSR1 DENND5B OR9S16 OR1AB3 OR52I1 LRRN1 OR5G1 XK MC1R SLC33A1 ZAN STT3B BCAP29
OR9G10 DOCK4 KEL TMCO4 VTI1A ADD2 SCNN1D NOTCH3 TNFRSF12A OR5H12 CLDN9 OPN4 LOC490585 CCR6 GRIN1 RXFP2 ANTXRL SLC35A5 TSPAN3 TRARG1 ADAM7 A0A8I3Q0R2 BTNL2 ENTPD1 MRC2
ATP11C ASIC3 ABCC3 OR8J3 FGFR2 OR2AT2 LOC106559928 ATP6V1A GPR25 A0A8I3QNC3 TOM1L2 LOC491653 CXCR3 A0A8I3NXB1 UNC5C ITGAD HLA-DRA LOC119869018 A0A8I3QGS6 OR4D9B PCDHGB1 SLC22A15 A0A8I3PWS3 SLC25A17 LOC119865874
CNTNAP1 LOC482919 PROM2 SPCS3 CLPTM1 A4GALT LOC119864126 HLA-DMA HEXB SLC6A11 PDGFB S1PR5 DOCK5 MLC1 OR5B3B PANX1 A0A8I3MKT0 OXA1L SHISA3 A0A8I3MJK1 ATP13A1 ADRB1 SCARF2 OR2A58 ARRDC5
A0A8I3NJ60 LOC102152005 TMEM100 ROBO3 LAPTM4B SLC5A9 OR8S2 PALM2AKAP2 KCNK16 GPR157 SLC25A41 OR2W11 GPR19 PLEKHA2 P2RY12 ADRA1B SLC41A1 LOC482215 CLCN7 PON2 OR10D4 FURIN ORMDL2 KCNE3 OR8K86
OR5W6 LRRC8C LPCAT2 OR5T2 APLP2 OR6N1 FXYD2 OR52N4K LOC100686271 RAC2 A0A8I3N151 EDNRA SLC28A3 EPHA3 CHRM1 AJAP1 EDA MPV17L2 CHRNG PLPP2 CRLF2 A0A8I3Q0K3 LOC491645 MMD SLCO6A1
MXRA8 HOMER1 LOC119876959 PLPPR2 OR2A2 ATG12 CDH9 PLXDC1 COX15 ABCC4 OR52A17 OR5AK7 CERS3 RNF215 IMMP1L GJA1 PCDH15 ANO3 RHBDF1 MFSD2A FA2H A0A8I3NWZ8 OR52W1 A0A8I3NY62 SLCO1B2
TNFRSF1B LOC119878392 CCDC88B OR2T4D SIDT2 GREB1 PALM A0A8I3RWK3 HCN2 SMIM22 CD5 A0A8I3NVJ4 CHRNB3 OR6C89 A0A8I3PWU2 ICAM4 RDH8 CCR1 TMEM255A CUBN BNIP3 LRRC4 OR8B12 SPEM2 TM2D1
CD163 ITGA5 TOR1A FAM171B NDUFAF2 OR5AK8 BMPR1B A0A8I3Q152 OR8S10 SURF1 NDUFS8 ITGAM ODR4 SLC25A16 FAM174C SLC34A1 C8G GLMP ADGRL2 TGM1 C5AR1 STAMBPL1 GPBAR1 VIPR2 TRPV3
OR56B2C TSC2 A0A8I3NB07 TAPBP LYVE1 A0A8I3PFB3 FKBP1B TMEM230 CNGB3 PRKD2 LRP2 TMEM278 LOC612044 SLC24A5 ANO4 PEX5L APBB3 RIPOR1 OR7D7 A0A8I3PEJ6 CTXND2 OR3A1H CLTC OR4D9D B3GNT3
TMEM233 PLA2G4B OR13J1 MAN1A1 SFXN2 OR51B4 SLC4A5 PLSCR1 CACNG6 SCN2A LOC489647 BET1 SLC26A2 LOC489640 CLEC10A EDEM1 VSTM4 TMEM175 ARHGEF1 B3GLCT CYSLTR1 FZD3 OR10AG63 SLC6A20 TMEM216
GPRC6A ULK2 GNAO1 TAAR5 GPR6 TMEM164 LOC119864891 DNAJC4 SLC5A6 LOC119877634 TSPAN4 TMEM80 OR2AV1 UPK3A SCART1 CYB561D2 TNK1 OGFOD3 ELOVL5 LOC611528 ABHD13 OR2L3 LOC608349 TACSTD2 LOC612553
LPAR5 C3AR1 A0A8I3PA43 A0A8I3MLP2 GOLM2 ST7 GDI2 OR5D15 ABHD12 SLC25A5 LOC102155967 A0A8I3PFL4 SHANK1 NPDC1 OR52B2 LHFPL4 SSTR1 HAS1 SSPN OR10AG64 A0A8I3NGL1 ATP6V0D1 PPM1A PGAP6 SHISA2
CDH2 SLC35D4 GRN LYPD2 TAS1R3 UNC13B LOC482987 CDH8 LOC119864131 TMEM161B AVPR1A PRND MDGA2 UNC5D NTSR2 SUSD1 ABCG1 TMEM45A CACNA1E CLEC2L CNTNAP2 RAP2B OR4A2 CLDN2 CDC42EP2
FKBP10 LOC119873563 OR9S6 CHRNB1 CLDN17 TLR1 SLC26A8 PTH1R FCMR SGPP1 LIMK1 SLC38A1 PIK3R4 GRIK2 SLITRK2 CXCR6 VTI1B BRS3 IL12RB1 A0A8I3NWB8 SLC25A35 SLCO5A1 CX3CR1 OR8U8 A0A8I3PFC0
CACNG7 OR5M12 A0A8I3P994 EMC4 OR6C85 LOC482217 KCNK12 UQCRC1 SLC25A18 A0A8I3PZJ6 SLC7A4 REEP2 OR4G10 KCNJ11 DNM3 GCNT2 STX3 UQCRH SPEM1 MAS1 A0A8I3NXN7 GOLT1A DGAT1 A0A8I3PFS4 LOC486151
CCR4 PIK3CB TMEM225B SHISA7 SLCO1A2 KCNK15 GPR18 FAIM2 LOC119878391 MPP2 A0A8I3M9S5 CDH24 TMPRSS13 CD276 SLC35A2 PLCH1 PSENEN KREMEN2 MCUB PTPN4 OR8D2 PKHD1L1 GNAT3 EFNA3 A0A8I3MH62
PIRT A0A8I3PV73 PI4K2B OR7G5 LRTM1 BAG6 PCNX1 A0A8I3P219 RYR1 OR51A6 CLDN6 A0A8I3P142 RFNG LRFN5 RNF141 ATP8A1 TMED3 HCAR1 SLC22A11 A0A8I3P9S8 SLC39A11 RRAS2 LOC111092726 TMEM225 SCAMP2
OR4D11 FAM241A EVA1C PALM3 SLC24A1 SYNE4 HCRTR1 A0A8I3P6X6 SLC25A4 OR1M1 GPR20 EXTL1 SPRY4 LRP11 OR5AP2 LRRC8D A0A8I3MKZ3 LOC485282 GLIPR1L1 TMEM256 LOC119863890 SLC4A7 NALF2 TMEM8B OR11G9
ADGRG5 STX4 PLEKHA4 ANTXR2 CHMP4B LTC4S NRAS TRPA1 OR6AA7 SELP UCP3 TMEM179 OR7A69 ALG10 INSR MGAT5 OSTC SLC36A4 KCNN3 STUM LOC476445 OR2T24 HTR4 OR4E1 EFNA4
LOC119876114 TMEM50A HS6ST1 C1GALT1 TMEM39A ESAM VASN PAQR8 XYLT2 DSE PRKD1 OR52K1 SLC10A6 LSR OR8D1 CALR BLCAP TMPRSS5 OR2W3 SFXN5 TLCD1 SSTR3 EGFR OR52L2 MTOR
OPRD1 HTR2B LOC119864120 ABCD1 KCNH2 OR4C10 SLC25A40 PEX13 A0A8I3PH64 IL6R LOC484858 GOLGA5 CCKAR PTCH1 IL2RA OR5G5 OR10H1 SLC4A3 CD8B OR4A15 PROM1 OR5H13 OR6C38 FAM187B MYMK
ERBB4 SLC39A12 TNFSF12 CDHR5 EPHA4 DCBLD1 AQP12 AQP10 CLDN16 ADGRV1 LHFPL1 ITM2C SERINC2 KCNK9 SMIM8 B3GALT6 NRP2 GULO OR5M13C STX1B SERP1 CD34 LOC119879188 OR51AC4 OR51P1
TMTC4 ZFAND2B LTB BTNL9 OR4D10 JPH3 A0A8I3PEA7 OR13C7G SLCO2B1 TMEFF2 SYT5 PLEKHA3 DCXR YIPF7 OR6C53 FAM162A GDPD3 GPRC5D KLRF1 LOC119866326 JUP EFNA2 ABCD3 RAP1A LOC119863898
B3GNT4 MTMR3 ENPP5 ADAM17 SLC25A30 A3GALT2 SLC35D3 OSBPL6 IL7R CDH26 ART1 HERPUD2 FAM162B RHBDD2 TMEM17 OR8K71 OR6C17 GPR52 SLC26A4 SGCE NOTCH2 OR52E22 AQP1 MEST A0A8I3PF06
GHR SLC39A6 LOC403898 MRGPRF OR52E2 GLRA2 TMPRSS9 SLC10A3 ADAM2 BZW2 LOC106560070 PALMD OR6W1 LOC119873404 ANKH OR52A16 KCNB1 ANTXR1 OR5E1 BTN2A2 SMO LOC541584 RTP1 LOC119873754 ELMO2
OR9K2 APPBP2 TMEM14A GPAT4 A0A8I3P4A1 VAMP2 GRIN3A MPZL3 ARFGEF3 ELMO1 PILRA RASGRP4 CDH11 RAB29 P2RY14 ERAP1 LOC100684456 TMUB1 OR5I1 SLC38A6 SLC38A10 B3GNT9 TMPRSS11G ITPR2 OR13P3
NTRK2 TACR2 SYT13 LOC119864887 SLC22A14 A0A8I3MMC4 CLDN20 PIK3CG LRRC19 ABCA6 RTP5 ABCC6 RTN3 STOML2 SCAMP4 NRADD TMEM218 LOC119865872 COX10 BEST1 LOC119872581 CSF1R UGT3A2 IL36R GGTA1
SLAMF1 P2RY1 OR7G6 GGA3 LOC119869278 GABRA1 SLAMF8 LOC100683471 LOC475935 PCDH1 LOC119864110 ABCC2 SMCO2 CLN8 GRAMD1C CMTM5 TMC3 FAXDC2 OR11G2B ADA GHRHR CAV1 SPCS1 SLC9A6 DIRAS2
FZD7 ND1 LOC119875795 OR14I2 TSPAN31 A0A8I3P3C5 PLPPR1 LOC119864112 ANO6 HTR2C TMEM190 TPCN2 SORCS3 LOC100685413 RAB26 EVA1A ASAP1 POFUT4 KCNK13 UNC5B ZDHHC3 ITGB1 ABCC8 TLCD3A SYPL1
TMEM38B SLC34A3 GRID2 DCBLD2 HTR1A SLC7A1 ATF2 ATP6AP2 OR7E153 ITPR1 CHN2 LOC611565 RAPGEF3 CHST12 NKAIN1 MYO1D EPRS1 ATP2C1 ATP1B4 PROKR1 CNIH4 NFASC OR51A25 SLC25A51 PGF
CERS6 OR6C83 OR4C38 NALCN CALCRL LOC482707 OR6C27 CLCN2 IGSF3 A0A8I3PBP9 LOC119869216 ITCH ITGA10 ADCY8 SCN9A PTPRK ASPHD2 CCPG1 YIPF5 CLRN3 EVI2A FREM2 RTP4 LOC100683242 SLC37A3
OR9K1 A0A8I3N5M8 MYH7B DHODH DRD2 SPAST SLC39A3 SYNGR1 PDGFA TM2D3 TMEM97 CDH7 ANO8 SLC5A2 CRHR2 PRRT1 MYO19 MTCL3 SLC12A2 IFI27L2 OR10H1E PSAP TSPAN12 KCNJ3 TSPAN32
SLN SPPL2A AP1G2 CSF1 A0A8I3PRB6 ABTB3 CACNA1S ADRA1D LRRC24 ATP2B2 MIP GPR45 GABRG2 ABCD2 CPLX3 CLCN6 FGFR1 ATP13A3 TMEM176B OR7A55 FOXO3 CD300LG A0A8I3PII1 SLC35F3 OR5M5
OR8G6 OTOP2 ICAM5 SGMS2 PCSK7 JPH1 OR52H1B A0A8I3P7D4 EFNB2 OR5L1C A0A8I3N421 LOC119864986 LOC119864295 INVS LY6D GABBR2 LOC102155828 S1PR3 F1PKU9 LOC119864890 LRP1 PIK3CA A0A8I3SCI5 SCRIB MPIG6B
SERP2 TRDN SLC22A8 CNGA4 LOC119877363 HERPUD1 TMUB2 OR9G4 SEC61G GABRA2 S1PR1 OR5W2 PLPPR3 A0A8I3SCG6 LOC119871298 MARCKS OR5P5 JAG2 MPV17 SSC4D ATP2B1 TECRL OR12J1 TMEM41A CD84
CYP2D6 BIN1 DHCR7 SGCA TRPM8 HPSE2 RNF149 BOK REEP3 IFI6 FXYD6 MLNR KCNK18 SH3GLB1 SLC35H1 ANPEP ITFG1 IL18R1 PTGDR2 ADGRD1 LOC487177 BCL2L1 SLC5A3 CHRNB4 OR9A4
SLC14A1 CCNB2 AKAP10 LOC119864884 OR4H12 TGFBR1 GYPA OR7G10 MC2R STK39 SELENOI A0A8I3NYL6 SPHK2 TMEM248 TNFSF13B A0A8I3MXM5 OR52U1C OR2A7 A0A8I3P157 DCC ACKR1 FUT9 LRRC4C PLXNC1 OR2AD2
KCNQ5 CAPZA2 KCNC3 GPRC5C SLC25A13 INPP5B SLC8A2 SCD5 PCDH10 GRID1 OR8B1O SLC12A3 A0A8I3PLR9 SLC10A2 A0A8I3NG63 SIRT3 OR7A58 SLC38A9 SLC25A34 ASTN2 GPR39 LBR OPRM1 CNNM3 HTR1F
LOC102156626 LMTK2 EMC3 CDHR3 CACNA1G HACD4 LY75 CLEC1B CALHM5 EDAR TCTA TMEM63C ABCC10 ATP1A3 TMEM161A LOC119864987 PRKACB LRRC3B ATP13A2 PTH2R C1QTNF5 A0A8I3Q2D6 SHISAL2B SLC16A3 SUN1
ATP2B3 LOC486076 LPCAT1 SIGIRR GGA2 ATP6AP1 FRMD3 LOC489748 RER1 OR7A60 OR10A3E ZDHHC14 TMC4 OR5T1 LOC477589 CD3D LRFN1 OR2AG1D SLC38A4 UNC5CL A0A8I3PJA4 ABCC1 ZDHHC2 PHLPP1 CACNA2D1
SYNGR4 LOC478720 ABCA12 SYNE2 MCU LHFPL5 RHCG TMC1 CATSPER3 OR6M1 CD244 BICD1 TNFSF10 GPR82 A0A8I3Q3W5 TRHDE A0A8I3RXK1 A0A8I3P9X9 NINJ1 TMEM87B MTMR4 PTPRF MFN1 CLDN14 ATP1A2
SLC6A18 OR8S3 PTAFR GGT1 OR2AJ7 SLC7A11 P18466 ACVR2A OR5L1 DNM1 LOC111091918 GLRA1 MANSC1 TOMM40 ADGRG4 OR10G6 OR1A1 SLC16A8 SLC12A4 EMP3 TMEM198B A0A8I3Q5C3 SYBU FATE1 OR5M3C
TRAM2 GPR160 OR13D2 STXBP1 SQLE FUT7 DPP10 MAMDC2 SLC25A39 SRD5A3 ANXA3 LOC475575 NPSR1 ITGA2B VEGFB A0A8I3PBT3 FFAR1 HRH2 IL9R CLVS1 VAMP8 DLL4 SLC51B MMP15 CTLA4
SLC61A1 LOC119864114 ACE2 GP2 VSTM5 PAM VSNL1 TMEM132B SSTR2 TSPAN6 OR2L17 PERP GRIA4 SLC6A2 A0A8I3Q042 OR10S1 NMUR2 KITLG EDEM2 A0A8I3MN14 SLC6A6 CD40 ITGB4 AIG1 SEL1L3
PBXIP1 AZGP1 A0A8I3PFK9 CYB561D1 PDE6C DNAJC5G KCNQ1 A0A8I3S0D9 MRAS NHERF1 CLDN8 VPS45 DRD4 CDC50A SLC5A11 TSPO2 CRIM1 PTGER1 A0A8I3NWA5 VSTM2B ORMDL1 VANGL1 A0A8I3P4I4 DNAJC25 OR11I1
ADGRF3 LTB4R PRKD3 SYNGR2 OR52B4 TNF SLC9A1 ATRNL1 GLRA4 KLRD1 FXYD4 CLCN1 GRK1 OR2T20 GRIN2C NPBWR1 SLC9B1 RGS7 TMEM120A SAMD8 CCRL2 OR6C74 OR51L5 TOM1 OR5M9
HTR1E OR9S26 FIBCD1 MTCL1 SLC7A14 OR6C6K A0A8I3MQN7 B3GAT3 A0A8I3NCU5 COMT TSPAN14 MS4A2 CD28 VSIG2 OR6C2F A0A8I3NP08 NLGN2 CCDC126 FKBP15 FXYD3 SLC2A9 LPCAT4 TRHR CAV3 CALHM3
OR10J14 LOC119868924 FAM171A1 OR5B35 AQP4 OR2AE1 A0A8I3RW08 ADGRA1 OR10A5F ABCA3 TAS1R2 SLC25A3 OR52X3 A0A8I3PE35 TIMM50 GABRD IRAK1 BACE2 A0A8I3S3Y7 UCP2 CD9 CCDC167 SVEP1 SLC17A3 ATP10B
OR8S9 SLC25A24 OR13F1B MITD1 SLC35F2 GNAI1 ATP8A2 ROBO2 SLC6A12 A0A8I3NZ44 ABCA8 LOC606856 A0A8I3NGE7 NDUFA12 PLPPR4 YRDC MANBAL APMAP ARHGEF11 NECAP2 LAMP5 SLC12A9 TM4SF1 LOC485303 LOC482553
JTB CHODL LOC100687029 MARVELD3 PPP1R3F UQCRFS1 ROMO1 TPRA1 OR56B2D LOC484897 KCNK10 GPR141 OR5P2 SLC17A1 PCNX3 LOC119872320 SLC26A3 SCEL TMCC1 LOC484343 IL13RA2 OR2A14 RNF144A RGS3 LOC119863934
OGFR CD3G TMEM98 SLC38A12 SLC49A3 SLURP1 GABRQ NPY2R PTGFR CD68 PDGFC FLT3 A0A8I3S791 OR4D1 GRIN2A LOC119876946 KCNH7 OR52E2B MYO1B LOC489976 MT-CO1 OR4K5 MIMS1 HCRTR2 A0A8I3P952
STX11 CPE IL1RAPL2 TSPAN15 HTR5A SLC39A13 OR2A5 GAPVD1 SLC4A9 MGAT2 PLA2G15 ITGA9 SLC35A1 CD300E UNC93A A0A8I3P5W8 DRD5 GPR12 OR10V5 LOC111097775 MYOF OR6M2B OR4C1 A0A8I3Q3V1 CACNG3
ANK3 SLC9C1 STRN3 OR5J2B FFAR4 UBIAD1 CACHD1 ACSBG1 SECTM1 LOC119864893 CRELD1 RHOB LOC476396 OR52K1B OR10A5D SLC15A4 GPR176 A0A8I3MH80 MEP1A OR52N4F TMEM200B SCNN1G SYNPR A0A8I3NW32 TSPAN10
PCSK4 CHRNB2 MAL SYT1 A0A8I3S4V1 OR10W1 F3 LOC479761 CYB5A DSG3 ATP10A OR10AG1 LST1 PDGFRB CNIH2 SLC26A1 CD99 VCAM1 OR13P4 SLC1A6 OR8A1 A0A8I3NLS7 ACHE PLEKHB2 A0A8I3PLB1
NAT14 SLC12A7 MANSC4 MFSD12 OR51B9 OR4K6 TLCD5 B3GALNT2 LAT SV2C GPX8 CLDN4 TJAP1 LFNG OR5AL2 ELOVL6 OR4P4 GLCE ZDHHC22 CNGA2 LOC489332 LOC100684983 ATP10D XKR4 P2RX6
ASAH2 ROBO4 NAPB A0A8I3PP02 ADAM21 MYO6 SLC6A7 PIGN LEMD3 SLC51A SLITRK3 CYB5B RNF128 KCNAB2 GBA2 OR2F1D OR6C75C A0A8I3S2G3 ROM1 A0A8I3QQT1 CCR7 LVRN SLC25A45 A0A8I3RZ11 B3GNT8
B3GALT4 OR10Q2 SPRN OR5BA1 SLC30A3 ADGRL3 UST TTC8 A0A8I3RSF4 OR11G11 OR11J4 ADAM12 TM7SF3 ADGRB3 A0A8I3Q2T6 NUCB2 OR4P11 FKBP11 MAGI1 NPHS2 IFGGB2 ACP3 CAPZA3 PCDH12 DSG1
OR8G3 APCDD1L PCNX2 CLIC5 SCN2B OR13D1B ENTREP1 A0A8I3PVH6 RGP1 A0A8I3RS29 DCST1 CLCN3 SLC6A9 MC3R OR4C26 PTPN3 SLC35F4 A0A8I3PYI8 LOC100688321 PRSS12 RGS9BP LAYN PLEKHO1 TIMMDC1 PPM1B
ABCG4 GPR3 OR2D2 CTXN2 TENM1 OR52L1 OXGR1 LOC119877581 RGS6 P2RX5 OR13C2 TECPR1 SLC22A6 LOC119864897 LOC119868824 OR2AK3 ACER2 SCN4A NPEPPS ADAM20 PI4KB VIPR1 OR5AS1 KCNC4 OR7G7
SLC4A10 KISS1R TTYH1 A0A8I3Q2A2 GPR143 ATP5PO TMEM163 A0A8I3S711 LOC487457 TMEM182 A0A8I3Q1A0 P2RY6 LOC119864298 LOC119879344 SCARB1 SLC26A9 SLC25A10 KDR SLC37A4 MGLL LOC119863872 OR11H6 SLC5A1 ITPKB CNTNAP3
OR2T6 OSBP2 OR8U9 PODXL2 A0A8I3Q3I3 OR2T2 OR4C10C LOC106557821 GRIN3B OR4B1 LRRN3 SUN3 SLC25A27 OR6AA6 SLC36A2 NTSR1 KCND3 ZDHHC16 OSMR SLC4A2 ALOX5AP PIK3C2A OR2AG1C OR8K87 SEMA5B
FER1L4 LMAN1L NMI GRAMD1B SHISA4 CCDC188 A0A8I3S197 OR10V4 SLC6A1 CDH22 ARHGAP17 DNAJA4 SLC39A8 F2RL2 FXYD1 LOC100687115 OR6M2 PANX3 SLC6A4 MCHR1 OSBPL3 SYT4 SSC5D SLC25A28 SLC24A4
LOC100686511 CSF2RB A0A8I3MYY9 CYRIB SLC25A33 SDC3 OR10AG67 LOC102154725 GPM6A PNPLA3 ATP6V1D MEAK7 MUC4 LOC485225 CD320 LOC100856021 HTR3E TRPC7 TMEM237 UBAC2 LOC106560021 MFSD11 TTYH2 INPP5K OR2T1
LOC102152234 TLCD2 OR52E4B SMPD2 OR56A3D NT5E PCSK2 DGKI LOC119864113 POPDC3 TMEM33 ZDHHC1 RYR2 FZD9 LOC609055 DPY19L2 OR51A4 OR9I1 SLC19A1 NDRG4 A0A8I3QLC2 ATP6V0A2 A0A8I3NVT1 MFN2 ENTPD2
IRAG1 KDELR3 ATP1B1 AKAP13 LOC119877338 ABCB6 KDELR2 SCN1A SLC12A8 OR6B2C KCNE5 PTPRO EBAG9 LOC485299 LY6E MGST3 MPDU1 SLC19A4 C11orf87 OR5B33 LOC119874718 SPRY1 TBC1D13 DLL3 FAM174B
SLC1A5 FAM163A ATAD1 TNFSF4 A0A8I3PEA5 KCND2 LAMP3 TMEM123 ULK3 PLPP1 GRM4 GDPD5 RAPSN FER1L6 LOC111093726 LMAN1 RAB27B NCDN OR10AG66 SLC2A2 B3GALT2 LOC119865171 LOC100685875 KCNH8 CACNA1D
GPR35 SERPINA5 SCARB2 TMEM196 LINGO2 CALHM1 OR10V1 LOC487178 SLC32A1 OR52AB4 SLC25A37 FAT1 OR7C19 C3orf33 TRPM4 OR10A5 PTGER3 POMT1 NPC1L1 C1GALT1C1 TTPAL TMEM181 KCNJ15 A0A8I3QII0 ADAM19
CADM1 SLC9D1 UGT8 GBF1 OR4Q3B SPRED1 SEC62 SLC4A11 PTCH2 MPZL2 PTPRV LOC482200 A0A8I3RS72 PLCD4 FUT2B NKG7 RTN1 GGT5 GRIK5 GABRB3 OR9M1 GLRA3 TSNARE1 SLC13A4 A0A8I3NPY8
OPN1SW SLC7A8 VSIG1 SCN7A CLDN25 SSR2 PIEZO1 FNDC3B PKN1 TMEM9B A0A8I3Q4J6 SRPRA OR52H7 PDGFRA NOX4 GPR161 SLC22A17 ADAM8 ADGRB2 CDC50C PRKCD CYB561A3 A0A8I3NNK4 COG3 LOC485224
OR52J3 TRPV4 PDE4A CERS1 LPAR4 FBXL2 LRP12 PIK3C2B SLC10A4 LOC119877633 CHRM5 RGS16 OR5M8 ARV1 SLAMF7 XKR7 LOC474642 CCDC88A A0A8I3S9J1 SLC25A46 TPCN1 OR7A23 NHERF4 OR10N1 A0A8I3PG08
GHITM SLC29A1 REEP1 IL5RA OR9S20 TSPAN17 CLRN2 OR1L6 GABRA3 TGFBR2 KCNK2 OR52N2 LINGO4 CD164 SLC6A13 A0A8I3PX37 OR4C11 FAM234A ABO CHRM2 OASL ENTPD3 PLPP3 FFAR2 LOC607729
